Organism: Danio rerio
Source: Gene Ontology annotations
Aspect: cellular component
Evidence codes: ISS sequence or structural similarity

Genes annotated directly (3):
- skic8 (SKI8 subunit of superkiller complex): located in, ISS
- uhrf1 (ubiquitin-like with PHD and ring finger domains 1): located in, ISS
- rbmx (RNA binding motif protein X-linked): located in, ISS

GO term: euchromatin
A dispersed and relatively uncompacted form of chromatin that is in a transcription-competent conformation.
Identifier: GO:0000791
Synonyms: transcriptionally active chromatin
Parent terms: is a chromatin
